SHP (nuclear receptor subfamily 0 group B member 2)
Homo sapiens, TransmiR v3, literature

Repressed microRNAs (2):
- hsa-mir-127: PMID 18776219
- hsa-mir-433: PMID 18776219
